mmu-miR-350-3p
Mus musculus, DIANA-TarBase v9

Targets supported by HITS-CLIP (69):
Abcc5, Aff4, Akirin2, Ash1l, Atrx, B3gnt2, Bmp2k, Cep170, Cs, Ctnnal1, Degs1, Dmxl1, Dnaaf9, Dnajc13, Eid3, Erbin, Foxj3, Galk2, Glul, Hectd1, Hnrnpa2b1, Huwe1, Ints1, Itgb1, Kif2a,
Lpl, Mafg, Map4k3, Mef2a, Mfap3, Morc2a, Mrc1, Msi2, Mtmr12, Ncoa1, Osbpl8, Pik3cg, Pitpnb, Polr2b, Ppp1cb, Prkd3, Prkdc, Prpf4b, Raly, Rbm12b2, Rev1, Rigi, Rmnd5a, Slc25a13, Ssh2,
Svil, Tbl1xr1, Tet3, Thrap3, Tmem33, Tomm70a, Trio, Trip12, Ube2j1, Ugcg, Usp4, Utp6, Vars2, Vps8, Wtap, Zbtb44, Zfp292, Zfp512, Zfp78

Targets supported by HITS-CLIP, qCLASH (1):
- Jmjd1c (jumonji domain containing 1C)

Targets supported by qCLASH (58):
Ubfd1, Zfp871, Actr2, Cd69, Hspa9, Rpl5, Prkd2, Necap2, Irf2bp2, Marcks, Rapgefl1, Nop56, Hbp1, Nucleolin, Mrpl45, Spock3, Rps15, Atm, Kmt2d, Rcc2, Glud1, Tmem38b, Sf3b2, Kdm5b, Cpeb2,
H1f0, Tmem160, Hnrnpul2, Gopc, mt-Nd6, Ubr1, Taf15, Baz1a, Bcl2l11, Hspd1, Grk1, Wdr36, Eef1b2, Ergic1, Spryd4, Rnf7, Nedd4, Eef2, Usb1, Snx5, Gm8229, Dnaja2, Atp5f1e, Lmbr1l, Ppp6c,
Ldlrap1, Anp32b, Mki67, Sez6l, Rpl4, Zmpste24, Srp14, Cpsf7
